GO term: natural killer cell proliferation
Species: Gallus gallus
Database: Gene Ontology annotations
Description: The expansion of a natural killer cell population by cell division.
Identifier: GO:0001787
Synonyms: NK cell proliferation
Parent terms: is a natural killer cell activation; is a lymphocyte proliferation
Aspect: biological process
Evidence codes: IEA electronic annotation

Genes annotated directly (1):
- EMP2 (epithelial membrane protein 2): involved in, IEA
